ES5
Homo sapiens, Harmonizome dataset Sanger Dependency Map Cancer Cell Line Proteomics

Link: https://cellmodelpassports.sanger.ac.uk/passports/SIDM00263
Set type: cell line
Association: gene-cell line associations by differential expression of genes across cell lines
Measurement: protein expression by mass spectrometry

Higher abundance (99):
METTL16 UMPS PHIP NCBP1 SPIN1 SCML2 ABHD6 CEP295NL PRPF38A HNRNPH1 NECAB2 FXR2 RAVER2 HNRNPA1 PBRM1 WDR6 ARHGAP30 ILF2 PLPP6 CLASRP MTA2 HNRNPR KIF7 BAZ1B POP1
PLCG2 DPYSL2 SRSF3 TP53 MYO15A HP1BP3 PNO1 RBMX SMARCA2 PDS5B STAG1 AURKB XYLT1 RBM28 KHK RTCA RBM15 SMARCA4 PPP1CC RPL36A DDX39B SMARCC1 SUZ12 IGF2BP1 ZRANB2
POGZ CBX8 ZMYM3 LTV1 SMARCB1 FABP5P11 ILF3 MYBBP1A EFNB1 CDC40 AAAS SMARCD1 CMSS1 LRRC40 KPNB1 ERI3 NME4 ZMYND8 BRD1 SKA2 ELAVL1 LOC105369971 NT5DC2 CHAF1B DHX9
PLD3 SMARCA1 CTDSPL2 GNG5 HDAC3 CRIPT GSTM2 TOP2A CHD3 RBBP4 ATAD2 KDSR PPIG HDAC2 ARID1A CHAF1A RBM8A KHDRBS3 DPF2 AASS ZNF428 PRKDC CBX5 SLC25A6

Lower abundance (97):
AACS, ACBD3, AGPS, AHNAK, ALDH1A2, ANK3, ARF6, ARFIP1, ARPC1B, ARSA, ATIC, ATP2B4, AURKAIP1, BRAP, BRCA1, CACNA2D2, CCNY, CCSER2, CD59, CSNK1D, DHRS4, DIP2B, DNAAF10, DNAJB2, DNHD1,
DNPEP, DSCC1, EFCAB5, EHD4, FAM120A, FKBP10, FRA1D, GALK2, GALNT1, GCHFR, GNG12, GNPDA1, GPATCH3, GRB10, GTSE1, HJURP, IGFBP2, ITSN2, IVNS1ABP, JMY, KRT7, LIMD2, LMNA, MAN2A1, ME3,
MED9, MEX3C, MICAL1, MND1, NEGR1, NES, NFATC2IP, NHERF1, NUMB, OXCT1, PAM, PCK2, PDLIM1, PGRMC2, PNPO, PPP1R11, PRMT3, PURA, RAB11FIP5, RAB12, RCHY1, RGS19, S100A11, SCNM1, SCUBE1,
SCYL1, SDF2L1, SLC23A3, SLFN11, SPECC1, SQSTM1, SUCLG1, TMEM223, TOMM6, TSNAX, TUBGCP6, TXLNA, VMP1, VN1R110P, WDR55, WWOX, ZC3H7A, ZC3HAV1, ZCCHC8, ZDHHC20, ZIC5, ZNF318
